Gene list: extrinsic apoptotic signaling pathway
Species: Homo sapiens
Database: Harmonizome dataset GO Biological Process Annotations 2015
Description: A series of molecular signals in which a signal is conveyed from the cell surface to trigger the apoptotic death of a cell. The pathway starts with either a ligand binding to a cell surface receptor, or a ligand being withdrawn from a cell surface receptor (e.g. in the case of signaling by dependence receptors), and ends when the execution phase of apoptosis is triggered. (Gene Ontology, GO_0097191)
Link: http://amigo.geneontology.org/amigo/term/GO:0097191
Set type: biological process

Genes (93):
SORT1, CASP14, DAXX, IL1B, HIPK1, FAS, ERBB3, BCL2L1, BAG3, TNFRSF10B, KRT18, RNF41, GABARAP, BCL2, SIVA1, DIABLO, MLLT11, PDPK1, ACVR1B, MKNK1, BAK1, PARP2, IGF1, TNFRSF1A, SMAD3,
BCL2L11, SGPP1, MCL1, LCN2, GSK3A, TNFRSF1B, MOAP1, TNFRSF12A, ST20, MKNK2, WWOX, BCL2L10, IL2, KRT8, ROCK2, TGFB2, TRADD, IL12A, BLOC1S2, CASP3, DDX3X, PML, DELE1, FASLG, G0S2,
ITM2B, BCL2A1, IL1A, DDX47, TNFRSF10A, DEDD, FOXO3, BCL2L2, IL6R, ITGAV, KITLG, BEX3, NGF, IL33, TNF, BAD, RIPK1, BOK, GSK3B, DAB2IP, NF1, CRADD, CASP8AP2, CASP8, P2RX7,
FADD, BAX, IFNG, TGFB1, EYA2, DAPK1, BID, TLR3, DEDD2, CD70, CIB1, PIK3R1, INHBA, CD27, JAK2, CASP2, IL4, FGFR3
